Aplasia of the phalanges of the hand
Homo sapiens, Human Phenotype Ontology gene annotations

Absence of one or more of the phalanges of the hand.

Identifier: HP:0009802
Parent terms: is a Aplasia/Hypoplasia of the phalanges of the hand; is a Aplasia involving bones of the upper limbs
Child terms with annotated genes: Aplasia of distal finger phalanx (12); Aplasia of the middle phalanx of the hand (8); Aplasia of the proximal phalanges of the hand (9)

Genes with this phenotype in their diseases (1):
- LMBR1 (limb development membrane protein 1): acheiropody (OMIM:200500, very frequent)

Further genes annotated to more specific terms (24):
GJA1, IFT140, XRCC2, MEGF8, SHH, DOCK6, CHUK, FGFR2, KCNN3, FANCD2, SLC25A24, NOG, TRIO, BMPR1B, VAC14, ATP6V1B2, HOXA13, LMNA, MAU2, LBR, TGFBR2, NSDHL, TBX5, FIG4
